Organism: Danio rerio
Source: ZFIN single-gene phenotypes, by affected structure or process
Aspect: biological process

Genes whose perturbation gives this phenotype (2):
- pou5f3 (POU domain, class 5, transcription factor 3): (decreased process quality) pou5f3<m793/m793> ZDB-PUB-220212-2
- sox19b (SRY-box transcription factor 19b): (decreased process quality) sox19b<m1434/m1434> ZDB-PUB-220212-2

Phenotype: zygotic specification of dorsal/ventral axis
The specification of the dorsal/ventral axis of the embryo, through the products of genes expressed in the zygote.
Identifier: GO:0007352
Parent terms: is a embryonic axis specification; is a dorsal/ventral axis specification
